Relations of Homo sapiens DCAF11 in curated interaction databases, through Pathway Commons

DCAF11 interacts with ADSL (BioGRID) [PMID 37689310]; AFG3L2 (BioGRID) [PMID 37689310]; AGR2 (IntAct/BioGRID) [PMID 32296183]; AIFM1 (BioGRID) [PMID 28446751]; AIP (BioGRID) [PMID 37689310]; ALDH3A2 (BioGRID) [PMID 37689310]; ANAPC4 (BioGRID) [PMID 35271311]; AP2S1 (BioGRID) [PMID 37689310]; ASCC3 (BioGRID) [PMID 37689310]; ASPSCR1 (BioGRID) [PMID 22863883]; B3GNT3 (BioGRID) [PMID 33961781]; CBFB (BioGRID) [PMID 31253590]; CCDC186 (BioGRID) [PMID 37689310]; CCNF (BioGRID) [PMID 36114006]; CCT2 (IntAct/BioGRID) [PMID 28514442, 33961781, 37689310]; CCT3 (IntAct/BioGRID) [PMID 28514442, 33961781, 37689310]; CCT4 (IntAct/BioGRID) [PMID 28514442, 33961781, 37689310]; CCT5 (IntAct/BioGRID) [PMID 28514442, 33961781, 37689310]; CCT6A (IntAct/BioGRID) [PMID 28514442, 33961781, 37689310]; CCT6B (IntAct/BioGRID) [PMID 28514442, 33961781]; CCT7 (IntAct/BioGRID) [PMID 28514442, 33961781, 37689310]; CCZ1 (BioGRID) [PMID 37689310]; CCZ1B (BioGRID) [PMID 37689310]; CDK2 (BioGRID) [PMID 28446751]; CDKN1A (BioGRID) [PMID 28446751].
DCAF11 interacts with CDRT15 (BioGRID) [PMID 26186194]; CEP85 (BioGRID) [PMID 37689310]; CLTC (BioGRID) [PMID 37689310]; COP1 (BioGRID) [PMID 19295130]; COPS2 (IntAct/BioGRID) [PMID 19295130, 26186194, 28514442, 33961781]; COPS3 (IntAct/BioGRID) [PMID 19295130, 26186194, 28514442, 33961781]; COPS4 (IntAct/BioGRID) [PMID 19295130, 28514442, 33961781, 37689310]; COPS5 (IntAct/BioGRID) [PMID 19295130, 19615732, 21145461, 28446751, 31950832, 37689310]; COPS6 (IntAct/BioGRID) [PMID 19295130, 19615732, 21145461, 26186194, 28446751, 28514442 and 2 more]; COPS7A (IntAct/BioGRID) [PMID 19295130, 26496610, 28514442, 33961781, 37689310]; COPS7B (IntAct/BioGRID) [PMID 27173435, 28514442, 33961781]; COPS8 (IntAct/BioGRID) [PMID 27173435, 28514442, 33961781]; COPS9 (BioGRID) [PMID 33961781]; COTL1 (BioGRID) [PMID 37689310]; CRYAA (BioGRID) [PMID 24453475]; CTBP1 (BioGRID) [PMID 28446751]; CUL3 (BioGRID) [PMID 35563538]; CUL4A (IntAct/BioGRID) [PMID 16949367, 16964240, 17079684, 19295130, 21145461, 27203182 and 8 more]; CUL4B (IntAct/BioGRID) [PMID 16949367, 21145461, 26496610, 28446751, 28514442, 31155351 and 3 more]; CUL5 (IntAct/BioGRID) [PMID 21145461, 31253590]; DBT (IntAct/BioGRID) [PMID 28514442, 33961781]; DCAF7 (BioGRID) [PMID 35831314]; DCAF8 (BioGRID) [PMID 22863883]; DCUN1D1 (BioGRID) [PMID 37689310]; DDA1 (IntAct/BioGRID) [PMID 19295130, 20562859, 28514442, 31155351, 33961781].
DCAF11 interacts with DDB1 (IntAct/BioGRID) [PMID 16949367, 16964240, 17079684, 19109893, 19295130, 27203182 and 10 more]; DRG1 (BioGRID) [PMID 37689310]; DSP (BioGRID) [PMID 37689310]; ELOB (BioGRID) [PMID 31253590]; ELP3 (BioGRID) [PMID 37689310]; ETFA (BioGRID) [PMID 37689310]; EVC2 (BioGRID) [PMID 37689310]; EYA2 (BioGRID) [PMID 27432908]; FBXL17 (BioGRID) [PMID 33961781]; FKBP1A (BioGRID) [PMID 33783207]; FLII (BioGRID) [PMID 37689310]; FLNA (BioGRID) [PMID 37689310]; GLMN (BioGRID) [PMID 37689310]; GNPAT (IntAct/BioGRID) [PMID 28514442, 33961781]; GPS1 (IntAct/BioGRID) [PMID 28514442, 33961781]; GPSM1 (IntAct/BioGRID) [PMID 32296183]; GRIP1 (BioGRID) [PMID 37689310]; GSTK1 (BioGRID) [PMID 33961781]; HNF4A (BIND) [PMID 14988562]; HSPA1A (BioGRID) [PMID 37689310]; HSPA1B (BioGRID) [PMID 37689310]; HSPA7 (BioGRID) [PMID 37689310]; HTR2C (BioGRID) [PMID 33961781]; KEAP1 (BioGRID) [PMID 37689310]; LDHB (BioGRID) [PMID 37689310].
DCAF11 interacts with LPIN2 (BioGRID) [PMID 37689310]; LRBA (BioGRID) [PMID 22863883]; MAGEB2 (BioGRID) [PMID 37689310]; MAGEE1 (BioGRID) [PMID 33961781]; MAX (BIND) [PMID 12808131]; MICU1 (IntAct/BioGRID) [PMID 28514442]; MICU2 (IntAct/BioGRID) [PMID 28514442, 33961781]; MLLT11 (BioGRID) [PMID 37689310]; MRM1 (BioGRID) [PMID 33961781]; MTR (BioGRID) [PMID 37689310]; MYC (BIND) [PMID 12808131]; NEDD8 (IntAct/BioGRID) [PMID 21145461]; NFE2L2 (BioGRID) [PMID 28453520, 32839090]; NOB1 (BioGRID) [PMID 37689310]; NOS1 (BioGRID) [PMID 37689310]; NUDC (IntAct) [PMID 25036637]; NUP88 (BioGRID) [PMID 37689310]; OSCP1 (BioGRID) [PMID 37689310]; PARP11 (IntAct/BioGRID) [PMID 19615732]; PCNA (IntAct) [PMID 26030842]; PDCL3 (BioGRID) [PMID 37689310]; PFAS (BioGRID) [PMID 37689310]; PFDN5 (BioGRID) [PMID 37689310]; PFDN6 (BioGRID) [PMID 37689310]; PIF1 (BioGRID) [PMID 33961781].
DCAF11 interacts with PLK1 (IntAct/BioGRID) [PMID 28514442, 33961781]; PNKD (IntAct/BioGRID) [PMID 26186194, 28514442]; PPL (BioGRID) [PMID 37689310]; PPP2R5E (IntAct/BioGRID) [PMID 28514442, 33961781]; PPP4R1 (BioGRID) [PMID 37689310]; PRIM2 (BioGRID) [PMID 37689310]; PRKN (BioGRID) [PMID 35509820]; PSMD1 (BioGRID) [PMID 28446751]; PSMD11 (BioGRID) [PMID 37689310]; PTEN (BioGRID) [PMID 26561776]; RACK1 (BioGRID) [PMID 37689310]; RBX1 (BioGRID) [PMID 28446751, 30349055]; RCN1 (IntAct/BioGRID) [PMID 32296183]; RLN1 (BioGRID) [PMID 33961781]; RTCB (BioGRID) [PMID 37689310]; RUVBL2 (BioGRID) [PMID 37689310]; SEC61B (HPRD) [PMID 16964240]; SIRT7 (BioGRID) [PMID 28886238]; SLBP (BioGRID) [PMID 27203182, 27254819]; SMG7 (BioGRID) [PMID 37689310]; ST13 (BioGRID) [PMID 37689310]; STRIP1 (BioGRID) [PMID 37689310]; TBC1D15 (BioGRID) [PMID 37689310]; TBCCD1 (BioGRID) [PMID 33961781]; TCP1 (IntAct/BioGRID) [PMID 28514442, 33961781, 37689310].
DCAF11 interacts with TFPT (BioGRID) [PMID 33961781]; TNNI1 (IntAct/BioGRID) [PMID 32296183]; TNNI2 (IntAct/BioGRID) [PMID 32296183]; TNS2 (IntAct/BioGRID) [PMID 25814554]; TRIM55 (IntAct/BioGRID) [PMID 31391242]; TRIM63 (BioGRID) [PMID 31391242]; TRIM67 (BioGRID) [PMID 36215168]; TRMT2A (BioGRID) [PMID 33961781]; TTC4 (BioGRID) [PMID 37689310]; TUBGCP3 (BioGRID) [PMID 37689310]; UBE2M (BioGRID) [PMID 28581483]; VBP1 (BioGRID) [PMID 37689310]; VCP (BioGRID) [PMID 22863883]; VPS13C (BioGRID) [PMID 37689310]; ZNF444 (BioGRID) [PMID 33961781]; ZRANB1 (BioGRID) [PMID 35944360].
DCAF11 is in a complex with CUL4A (IntAct) [PMID 14681455, 16949367, 31586112, 34758320]; CUL4B (IntAct) [PMID 14681455, 16949367, 31586112, 34758320]; DDB1 (IntAct) [PMID 14681455, 16949367, 31586112, 34758320]; RBX1 (IntAct) [PMID 14681455, 16949367, 31586112, 34758320].